Organism: Mus musculus
Source: miEAA, miRWalk GO mature

microRNAs (5):
mmu-miR-146a-5p, mmu-miR-15a-5p, mmu-miR-340-5p, mmu-miR-34a-5p, mmu-miR-451a

microRNA set: GO0003222 ventricular trabecula myocardium morphogenesis
